# Nextera rapid capture targets

Organism: Homo sapiens
Source: Enrichr library Enrichr Users Contributed Lists 2020
Set type: gene lists contributed by users
Resource: https://maayanlab.cloud/Enrichr

Genes (827):
FXYD1, PLCH2, MYF6, CELA3B, ESPN, AKR1C4, ACAP3, PDGFD, TTC39A, CDKN2C, TRIM64C, OVGP1, TMEM86B, RHOU, ST8SIA6, OR6K6, CHD5, RGS2, TRIM43B, IL22RA1, ICMT, CLCN6, FAU, RPS8, ARID1A,
TRIM49D1, SNHG3, TACSTD2, RPA2, LGALS12, ILK, GSTM1, TMEM82, TMEM39B, SSBP3, PPP2R5B, ITGA8, EXT2, ANGPTL7, SYPL2, COL9A2, ISG15, HES5, PRSS38, ATP6V0B, INTS3, DKK1, EPC1, ZDHHC17, TRMT1,
PEF1, RNASEL, TINAGL1, EXOSC10, LCE1E, MRPL20, TTLL10, CDHR1, IPO13, NBL1, CD164L2, USF1, AGBL4, CYP4A11, PLA2G2D, MIR483, CLCNKB, LRP8, TEDDM1, SLC35A3, TSPAN32, UCMA, MMP15, EPB41, RCE1,
SLC38A12, ACOT7, ULK3, SPRR2B, TCEA3, SNCG, LCE3E, TXLNA, CORT, FUCA1, PLA2G2E, SLC25A45, CROCC, TNNI2, PLEKHM2, S100A14, TRIT1, IFFO2, LGR6, SLC30A2, EIF4G3, FAF1, SPRR2G, POLR2G, FCRLB,
SLC45A1, FKBP2, SLC30A7, FCGR2B, IQSEC3, DCST2, TXNDC12, ATPAF1, GUCA2A, IL10, S100A1, RSU1, WAC, BOLA1, LCE1B, PLAU, CELA2A, POLL, PLEKHO1, SFN, MIR200A, FRG2, KRTAP5-4, PLA2G2A, OLFML2B,
FHAD1, VWA1, TNFRSF14, F11R, HNRNPU, FAM89B, EFHD2, DHRS3, SPTBN5, UOX, GSTM5, DDX20, SMARCD2, RERE, YBX1, TRIM49, WLS, CYB561D1, SRM, RCC2, FAM107B, LCE3B, DNAJB4, LAYN, OR10J5,
OR4F16, PSRC1, INPP5B, SLC25A16, AP4B1, CTRC, CELF3, ST7L, SCD, CD248, APOC3, SYT8, MRPL37, PADI4, SLC1A2, NTRK1, DYRK4, PPT1, HES2, UBIAD1, SERINC2, RNF207, PRKCZ, SMPDL3B, BTBD19,
ID3, SEMA4G, MIR200B, AKR1C2, NR2E3, SPRR2E, CASP9, ERMAP, OR4F3, FRG2B, TRIM64, GPHRB, TTF2, PLA2G2F, RUSC1, MAN1A2, LMX1A, OR10W1, FADS1, MPL, RHOB, OLFML3, PTF1A, AGRN, RRAGC,
ZNF692, STXBP3, NRXN3, RNF11, OTUB1, ARHGEF11, MFSD2A, S100A9, ACADM, BEND5, FOXD3, SF3A3, OR52L1, NUDT22, CDC20, HLX, OR52W1, PUSL1, TRIM64B, OR5T1, BNIPL, UBE4B, CLCNKA, SLC5A9, RXFP4,
FMO5, UBL4B, FMN1, LDHD, PLSCR3, MIR186, NFIA, CTSS, HDGF, RASSF10, SHC4, OPRD1, CKS1B, BAG3, SASS6, OR4F5, HTR6, IFITM2, C1QC, TMEM62, RGS1, CST6, SMAP2, JMJD8, MARVELD1,
VEGFB, CCDC24, OR2AG1, RHCE, OR2M5, DDI2, CD101, TAS1R3, STX5, AKR1C1, NECAP2, AGMAT, PANK4, SNX7, MRPS15, WSB2, LRRC37A, MRPL17, NPAS4, CCDC77, APLP1, TRIM33, PPIE, PER3, ETV3L,
ATAD3B, ALDH4A1, LGI1, OR2AG2, CDHR5, SPRR2F, PTPRCAP, E2F2, EIF1AD, NAALAD2, CNNM1, S100A6, SHMT2, TNFRSF9, CELA3A, OR9G4, FAM43B, TRPM5, ZYG11A, GAL, PADI1, PKLR, ACTN2, OR52K1, BHLHE41,
UTF1, CDT1, COMTD1, SUSD4, MIR30E, ANKRD13C, UPK2, CELA2B, AMY2B, CLSTN1, ANKRD16, COPB1, MUC2, PEX16, PHGDH, KIAA2013, DYRK3, IQCC, KTI12, GSTM2, PRKAA2, SMARCA4, PUM1, HES3, CDA,
AMPD2, HRNR, OR10H2, TMCO2, PPIB, SLC2A1, SDHD, EBF3, DCLRE1B, NTN4, SCAMP3, NRP1, KDM1A, WDR74, ZFPL1, TNNI3K, SOAT2, GCLM, PGD, C1QA, DCST1, GSX1, DDOST, RPL11, INO80B,
LCE6A, TRIM77, GABRD, ATP13A2, SGMS1, GJC2, LDHAL6A, HOOK1, TGFB2, PEX11B, GMEB1, MUTYH, CATSPER4, IL23A, ASAP3, MYCBP, VDAC2, OLFM3, DFFA, WDR73, CCDC90B, LCE3A, TMEM61, CDCA5, ATAD3A,
SLC44A3, HECTD3, NOL9, FAAH, ANAPC16, TAS1R1, SIPA1L2, MSTO1, MTR, PRKAB2, ADAR, TTC22, RPS6KA1, COL11A1, TRIM45, LZIC, ATP8B3, UTS2, CD34, HS2ST1, ZBTB48, IFI44, PTCH2, ZC3H14, TIMM13,
WNT4, SELE, AMY1B, NPW, PABPC4, CBX8, JUN, LDLRAD1, CYP4A22, DLAT, PTDSS2, BCL2L2, DENND2D, OAZ3, SLC15A3, MFAP5, IGSF21, MIR92B, TRIM51, ATP1A1, E2F8, PTGER3, MTMR11, RAB25, OR52K2,
FLAD1, APH1A, MIR761, SLC35D1, IL20, SF3B4, PALMD, RBM34, CITED4, ADO, FPGT-TNNI3K, CD55, CCNL2, ST6GALNAC5, CCDC27, SAMD13, RHD, FLVCR1, RBBP4, LRP10, UNC5B, ATAD3C, MUC1, ACP6, BSND,
KIF26B, PKN2, EIF4G2, PGLYRP4, AMY1C, EPHB2, UBE2L6, PRLHR, PITRM1, ECE1, TLE2, SLC25A33, SYT11, PHTF1, RNPEP, GPHRA, MASP2, MYF5, MS4A14, SH3BGRL3, LRRC37B, SYCP1, RERGL, CRP, CAMTA2,
OR2M7, NPPA, ABCB10, BMP8B, MIR34A, MXRA8, UBXN1, AKIRIN1, METTL13, MIB2, MUL1, IFITM3, EFEMP2, PEX10, CDC42BPA, MCOLN2, LAPTM5, FCGR2C, PFDN5, TNFRSF12A, B3GALT6, ASPM, TYSND1, PRCC, CAMTA1,
HSPB7, ZMYM4, SCN4A, FCGR3A, KLRC1, AVPR1B, ZNF436, CDCA8, ENO1, RUNX1, LDLRAP1, DDAH1, CAMK2N1, LEPROT, TRIM46, SIKE1, SLC19A2, FCGR2A, CDC14A, AJAP1, SAMD11, LRFN4, SESN2, CCNA1, SH3GLB1,
TSTD1, MANEAL, BSDC1, CDH23, IPO4, OR2M3, LIPN, SKI, YIF1B, LRRC37A3, TMCO1, SSU72, DNAJB13, POU3F1, LCE3C, C2CD2L, SPRR2D, PDIA2, RGS16, TRNP1, PIGC, MRPL43, ATF6, UROD, HMGN2,
THYN1, PRRG4, SNAPIN, LDHAL6B, S100A8, EXOC8, UBTFL1, PFKFB3, PAH, B4GALT2, PKD2L1, RCN2, MIR208A, GPA33, ADCY6, KCNQ4, MSI1, CDCP2, OR5AU1, SLC27A3, CH25H, USP48, MRPL52, TMT1A, OR2M2,
TRIM49D2, PARK7, HEYL, UNC119B, LENEP, NHLRC2, DPH5, CREBZF, S100A3, DHDDS, KLHL35, SLC9A1, SPRR2A, ZNF408, PRMT3, GSTM3, DBT, MAP3K6, FOXE3, AADACL3, PIK3R3, NDUFV1, SYNC, THAP3, CBLN1,
DIO3, NKAIN1, VWCE, CPN1, MIR1231, MRPS16, ECM1, PINK1, CPT2, TBX3, AKR7L, SYF2, ILF2, IER5, LCK, ARTN, OR52L2P, PLEKHN1, MBIP, CD44, TUBGCP2, ZSWIM5, YRDC, TWF1, AK2,
MICOS10-NBL1, ANKRD33, KIF2C, MMP23B, TMEM201, PHACTR4, ENTPD1, OR4F17, SLAMF9, TRIM43, COL8A2, CCBE1, UQCRH, TNFSF13B, MSH4, NPR1, KLHL21, DFFB, PPOX, PTPN7, EHD1, EBNA1BP2, VAMP3, OR4F4, PAX7,
TMEM52, KLRC4, ETNK2, THEM4, DPH2, FMO6P, SAMD8, TGM1, PEX19, TNFRSF1B, MYOD1, LYSMD1, ROR1, NPM3, TNFRSF4, YIPF1, ZMYND12, LCE3D, LEFTY2, KIF17, WBP4, UBR4, APCS, LRRC37A2, LCE1C,
SHC1, AKR7A2, ZNF687, RBP7, KCNC4, PA2G4, WDR77, B3GNT4, FGF3, TRIM49C, HMGB4, AS3MT, PIP4K2A, KLHL17, EMX2OS, RIT1, DHCR24, GALNT5, DVL1P1, NOC2L, NKX6-2, PLK3, UBE2U, FNDC7, FCGR3B,
OR10J3, SMAGP, SRRM1, AMY1A, KLHL20, PRDM2, TP73, HYI, WNT2B, TMED5, CNPY2, OXCT2, TAF13, SLC46A3, CCDC17, C1R, MTA2, TAF10, GIPC2, FBXO44, ARHGEF10L, FRG2C, ADORA3, UBTFL6, OR10T2,
CYB5R2, EDN2, ACTRT2, RILPL1, MEGF6, TNFRSF25, LDLRAD2, CLP1, THAP2, MRTO4, TTC4, MGST1, AKR7A3, OR10H1, RBP4, GLRX2, ANGPTL3, AMY2A, BTG1, TPRG1L, HHAT, AKR1C3, ABCG4, FOXI2, GSTM4,
SSR2, KDM5B, IL18BP, TNFRSF18, GPR37L1, GSTP1, NRAS, TRIM63, TSSK3, TOR3A, GADD45A, RAD54L, AGAP1, PBX1, TRIM51G, NR0B2, VPS45, GRIK3, DVL1, PTCHD3, TAS1R2, FMN2, PPCS, SCMH1, LY9,
MAGOHB, NPPB, AADACL4, AURKAIP1, UQCRHL, CDCA3, BMP8A, PHF13, GNB3, EPHA2, LIN28A, TRNAU1AP, DMAP1, LRRC23, FDPS, ATP1A4, PPP1CA, GPR161, MRPL9, DCTN2, TRIM49B, EPS15, LRRC47, KRTCAP2, MAP7D1,
MIR195, ZBTB17, OR10S1, OR4F21, BARHL2, MARK1, TMEM278, OR51I2, SACK1G, HAX1, OR10H5, FAM131C, GPN2, UBQLN4, RPAP2, OR4F29, PADI6, IFITM1, TRIM67, ATOH7, TNFRSF8, NIT1, DRC12, CYP4B1, NCDN,
PPFIA4, FSHB
